Set: GB virus C (Pegivirus C, HPgV) putative protein p7-NS2
Species: Homo sapiens
Database: Enrichr library Virus-Host PPI P-HIPSTer 2020
Set type: human proteins that interact, or are predicted to interact, with a virus or viral protein
Resource: http://phipster.org/

Genes (21):
- ITGA4 (integrin subunit alpha 4)
- RBL1 (RB transcriptional corepressor like 1)
- YWHAQ (tyrosine 3-monooxygenase/tryptophan 5-monooxygenase activation protein theta)
- EZR (ezrin)
- STAT1 (signal transducer and activator of transcription 1)
- VCAM1 (vascular cell adhesion molecule 1)
- YWHAB (tyrosine 3-monooxygenase/tryptophan 5-monooxygenase activation protein beta)
- ELAVL1 (ELAV like RNA binding protein 1)
- STAT3 (signal transducer and activator of transcription 3)
- YWHAH (tyrosine 3-monooxygenase/tryptophan 5-monooxygenase activation protein eta)
- BAG3 (BAG cochaperone 3)
- RB1 (RB transcriptional corepressor 1)
- FN1 (fibronectin 1)
- SFN (stratifin)
- YWHAE (tyrosine 3-monooxygenase/tryptophan 5-monooxygenase activation protein epsilon)
- YWHAG (tyrosine 3-monooxygenase/tryptophan 5-monooxygenase activation protein gamma)
- SRC (SRC proto-oncogene, non-receptor tyrosine kinase)
- EP300 (EP300 lysine acetyltransferase)
- RBL2 (RB transcriptional corepressor like 2)
- GRB2 (growth factor receptor bound protein 2)
- YWHAZ (tyrosine 3-monooxygenase/tryptophan 5-monooxygenase activation protein zeta)
